Organism: Homo sapiens
Source: Rat Genome Database Pathway Ontology annotations
Evidence codes: EXP inferred from experiment

Genes annotated directly: EXP from SMPDB (11):
GGT6, ANPEP, OPLAH, GSTO2, GCLM, GPX1, GSR, GCLC, GSS, GGCT, CASP7

Pathway: glutathionuria disease pathway
An inherited condition resulting from alterations in glutathione metabolism.
Identifier: PW:0002562
Synonyms: gamma-glutamyltransferase deficiency pathway; gamma-glutamyltranspeptidase deficiency pathway
Parent terms: is a inborn error of amino acid metabolism pathway
